# Malignant Neoplasm Of Head Of Pancreas

Organism: Homo sapiens
Source: Harmonizome dataset DisGeNET Gene-Disease Associations
Set type: disease
Association: gene-disease associations curated from genetic association studies
Measurement: genetic association by data aggregation from genome-wide association and other genetic association studies

Genes (11):
- E2F1 (E2F transcription factor 1)
- MTOR (mechanistic target of rapamycin kinase)
- MET (MET proto-oncogene, receptor tyrosine kinase)
- RAD51 (RAD51 recombinase)
- APOE (apolipoprotein E)
- FLT3LG (fms related receptor tyrosine kinase 3 ligand)
- CCKBR (cholecystokinin B receptor)
- CDK4 (cyclin dependent kinase 4)
- CCKAR (cholecystokinin A receptor)
- TGFA (transforming growth factor alpha)
- EZH2 (enhancer of zeste 2 polycomb repressive complex 2 subunit)

Link: https://www.disgenet.org/browser/0/1/0/C0153458
